Organism: Schizosaccharomyces pombe
Source: PomBase single-locus phenotype annotations

Genes whose perturbation gives this phenotype (6):
- rad55 (DNA recombination mediator, RecA family ATPase Rad55/Rhp55): rad55delta (deletion, microscopy) PMID:22737087
- not3 (CCR4-Not complex subunit Not3/5): not3delta (deletion, microscopy) PMID:22737087
- not2 (CCR4-Not complex subunit Not2): not2delta (deletion, microscopy) PMID:22737087
- rcd1 (CCR4-NOT complex subunit Rcd1): rcd1delta (deletion, microscopy) PMID:22737087
- rad51 (RecA family recombinase RAD51): rad51delta (deletion, microscopy) PMID:22737087
- mre11 (Mre11 nuclease): mre11delta (deletion, microscopy) PMID:22737087

Phenotype: increased loss of disomic chromosome 3
A cell phenotype in which that are aneuploid due to the presence of an extra copy of chromosome 3 lose the extra chromosome, producing haploid daughter cells, at a higher frequency than in otherwise wild-type cells.
Identifier: FYPO:0007392
Synonyms: increased loss of disomic chromosome 3 during vegetative growth
Parent terms: is a abnormal vegetative cell phenotype
